Organism: Homo sapiens
Source: Harmonizome dataset HMDB Metabolites of Enzymes
Set type: metabolite
Association: protein-metabolite associations by manual literature curation
Measurement: association by literature curation

Genes (34):
- APOA1 (apolipoprotein A1)
- APOA4 (apolipoprotein A4)
- APOA5 (apolipoprotein A5)
- APOB (apolipoprotein B)
- APOC3 (apolipoprotein C3)
- APOE (apolipoprotein E)
- CD36 (CD36 molecule (CD36 blood group))
- CEL (carboxyl ester lipase)
- CES1 (carboxylesterase 1)
- CETP (cholesteryl ester transfer protein)
- CPT1A (carnitine palmitoyltransferase 1A)
- CPT1B (carnitine palmitoyltransferase 1B)
- CPT2 (carnitine palmitoyltransferase 2)
- DGAT1 (diacylglycerol O-acyltransferase 1)
- DGAT2 (diacylglycerol O-acyltransferase 2)
- LIPA (lipase A, lysosomal acid type)
- LIPC (lipase C, hepatic type)
- LIPE (lipase E, hormone sensitive type)
- LIPF (lipase F, gastric type)
- LIPG (lipase G, endothelial type)
- LPL (lipoprotein lipase)
- MGLL (monoglyceride lipase)
- MOGAT1 (monoacylglycerol O-acyltransferase 1)
- MOGAT2 (monoacylglycerol O-acyltransferase 2)
- MOGAT3 (monoacylglycerol O-acyltransferase 3)
- MTTP (microsomal triglyceride transfer protein)
- P4HB (prolyl 4-hydroxylase subunit beta)
- PLB1 (phospholipase B1)
- PNLIP (pancreatic lipase)
- PNLIPRP1 (pancreatic lipase related protein 1)
- PNLIPRP2 (pancreatic lipase related protein 2 (gene/pseudogene))
- PNPLA3 (patatin like domain 3, 1-acylglycerol-3-phosphate O-acyltransferase)
- PNPLA4 (patatin like domain 4, phospholipase and triacylglycerol lipase)
- SLC27A1 (solute carrier family 27 member 1)

Set: TG(14:1(9Z)/22:4(7Z,10Z,13Z,16Z)/22:6(4Z,7Z,10Z,13Z,16Z,19Z))
Link: http://www.hmdb.ca/metabolites/HMDB48228
